iModulon: Osmotic stress-2 iModulon
Species: Pseudomonas putida KT2440
Database: iModulonDB, dataset precise321
Function: Osmotic stress response
Category: Stress
Method: independent component analysis of an RNA expression compendium
Expression variance explained: 1.61%

Member genes:
- PP_0085: conserved protein of unknown function [Function unknown]
- osmC (PP_0089): stress-induced peroxiredoxin, lipoyl-dependent peroxidase [Post-translational modification, protein turnover, and chaperones]
- katE (PP_0115): hydroperoxidase - self catalytic heme d synthase [Energy production and conversion]
- PP_0135: conserved exported protein of unknown function
- yehX (PP_0868): ABC transporter ATP-binding subunit [Inorganic ion transport and metabolism]
- yehW (PP_0869): osmoprotectant ABC transporter permease subunit [Inorganic ion transport and metabolism]
- PP_0870: putative Glycine betaine/carnitine/choline ABC transporter, periplasmic binding protein [Cell wall/membrane/envelope biogenesis]
- PP_0871: putative Glycine betaine/carnitine/choline ABC transporter, permease protein [Inorganic ion transport and metabolism]
- oprH (PP_1185): Outer membrane protein H1 [Cell wall/membrane/envelope biogenesis]
- PP_1502: OmpA family protein [Cell wall/membrane/envelope biogenesis]
- PP_1503: conserved protein of unknown function [Function unknown]
- PP_1748: conserved protein of unknown function [Carbohydrate transport and metabolism]
- PP_1749: GNAT family acetyltransferase [Coenzyme transport and metabolism]
- asnB (PP_1750): asparagine synthetase [Nucleotide transport and metabolism]
- PP_1833: conserved protein of unknown function [Function unknown]
- PP_2052: putative bifunctional enzyme: sugar-phosphatase/mannitol-1-phosphate 5-dehydrogenase [Carbohydrate transport and metabolism]
- PP_5560: conserved exported protein of unknown function
- PP_5592: conserved protein of unknown function
- PP_3241: conserved exported protein of unknown function [Function unknown]
- ligD (PP_3260): DNA ligase D [Replication, recombination and repair]
- PP_3261: conserved protein of unknown function
- PP_3262: putative Metallothionein [Function unknown]
- ybhN (PP_3263): phospholipid modification enzyme [Function unknown]
- ybhP-I (PP_3265): putative phosphohydrolase of unknown function [Replication, recombination and repair]
- PP_3266: conserved protein of unknown function [Function unknown]
- PP_5596: conserved protein of unknown function
- csbD (PP_4561): stress response protein
- PP_4707: OsmY-related protein [Function unknown]
- PP_4738: conserved exported protein of unknown function
- PP_4855: Osmotically-inducible lipoprotein OsmE [Translation, ribosomal structure and biogenesis]
- PP_4856: Ferritin, Dps family protein [Inorganic ion transport and metabolism]
